ZNF395 (zinc finger protein 395)
Homo sapiens, ChEA3 tissue library, skin

Content: genes co-expressed with the factor in samples of this tissue

Co-expressed genes (300):
RXRA, CTDSP1, H6PD, CA12, RARG, ZBTB7B, MAP3K6, CTDSP2, CNOT12, KLF13, FGFR3, CEBPD, HDAC5, ITPR3, IL17RC, EVPL, STAT6, JAG2, EPHB6, CDC42BPG, MKNK2, COL16A1, OSBPL5, VPS51, TMEM43,
RAPGEFL1, TLE5, AHNAK2, CTDSPL, PHYHIP, PKD1, KREMEN1, TEF, PAK6, C1R, GRAMD4, COL7A1, PER1, DLL1, ADAM15, SPTBN2, OLFML2A, SEMA3F, ARL2BPP6, IL34, CALCOCO1, NDRG1, SUN1, NHSL3, PLA2G4F,
RAB40C, OPLAH, ALS2CL, RALGDS, RP11-5A19.5, CRIP2, ACAP3, ARHGEF10L, HIP1R, TRIM47, RALBP1, PPL, RP11-958N24.1, ALDH3A1, DNAJB2, SNX21, MFSD2A, MEGF6, PKD1P1, NOP53, IFNA6, SMARCD2, OR2AI1P, FAT2, D2HGDH,
SUN2, KCTD15, EPN2, LDB1, TSNARE1, MIB2, SPSB3, MYO18A, IL17RE, DDIT4, DAB2IP, PPP1R13L, TOM1L2, SLC49A3, PFKL, SH3GLB2, HSFY4P, RNH1, PTK2B, LAMA5, MT1X, RP11-1212A22.1, ACKR3, UBXN6, CELSR1,
PKP3, ANO9, HR, LDLRAP1, LTB4R2, ARAP1, TNRC18, ZBTB22, NUCB1, EPS8L2, KCNK7, FHIP2B, SACK1G, RPL13, CH507-42P11.8, PLEKHG5, ARHGAP40, WDTC1, VPS26B, ADCY3, TNS2, SNX33, PNPLA7, HS3ST6, ALDH3A2,
ARHGEF4, GRK2, NPEPL1, IMPA2, AHDC1, NBEAL2, ETS2, BOC, C1RL, NFIC, TRIM7, INAVA, KIFC2, TXNIP, MAPK13, SBNO2, TTC7A, SSH3, PLCH2, NUMA1, COL17A1, NFATC4, NOTCH3, RTN4RL1, CASZ1,
LRP4, OS9, BAIAP2, CAMSAP3, JDP2, CLSTN1, GPRC5C, TSC22D3, PLXNB2, MINK1, SACK1F, EGFR, PNMA8B, STK11, ADAM33, STIM1, IRX5, FBLN2, PLEKHN1, OR7E25P, EFS, CEP170B, MFN2, TRPV6, CRY2,
THRA, NAPRT, MAPKBP1, SACK1H, SEPTIN5, ARHGEF5, CEBPA, PKP1, CPT1A, RPS28, GLUL, DEF6, GPRIN2, C1S, PLXNB1, TNFRSF18, SPDEF, RPLP2, ABCC3, GPC1, TRIM29, ZBTB16, HS6ST1, LTBP4, CAPN1,
BTBD2, KHNYN, SDC1, ZDHHC3, FOXO3, KLHL36, JUNB, LMNA, CYB561, PLPP3, TNS4, MICALL2, TBC1D9B, MOB2, UNC93B1, VIPR1, MST1R, SEMA4B, WNT3A, RIN1, CDHR1, TACC2, TOLLIP, SBF1, CLEC3B,
LOC440461, FMOD, NGEF, EPHB3, RETREG3, KRT15, ELMO3, VSIR, CYP4F12, RBBP8NL, NENF, MYC, IGFBP4, CBX7, WASF2, AC007325.2, SRC, BICDL1, RP11-98L5.5, LRP5, ULK3, AC138647.1, RGL2, PITPNM3, IL36R,
IRX3, TNK2, MAOA, CELSR2, WNT4, YPEL3, IL1R1, ZNF467, GRIFIN, ACSS1, NOXA1, NFIX, CEBPB, REEP4, ESPN, AC093162.5, MTSS2, KCTD11, RIPOR3, DOCK6, SOD3, GAS6, GNB2, ASAP3, VDR,
EML3, SVEP1, RETSAT, PPFIA3, DCST2, KLF4, ARHGAP27, ATP2C2, AMFR, DGCR2, RORC, CD82, ANKRD35, MYH14, MBD2, CENPB, PTH1R, USP9YP32, USP9YP7, CRTAP, SH3PXD2A, ABHD17A, LAMB4, FAM193B, SYTL1
